abnormal manganese level
Mus musculus, Mouse Genome Informatics, Mammalian Phenotype annotations of single-gene genotypes

any anomaly in the concentration of manganese in the body

Identifier: MP:0030593
Parent terms: is a abnormal mineral level; is a abnormal manganese homeostasis
Child terms with annotated genes: increased manganese level (1); abnormal brain manganese level (1); abnormal liver manganese level (1); abnormal circulating manganese level (1)

Genes whose perturbation gives this phenotype (1):
- Slc30a10 (solute carrier family 30, member 10): Slc30a10<tm1.1Sommu>/Slc30a10<tm1.1Sommu> PMID:28461334
